# Autism spectrum disorder due to AUTS2 deficiency ORPHA:352490

Organism: Homo sapiens
Source: Enrichr library Orphanet Augmented 2021
Set type: genes associated with a disease
Resource: http://www.orphadata.org/

Genes (101):
ZSCAN18 DTX1 TMEM132E AUTS2 LRRN1 TENM4 TMEM200C SLC22A17 NCAM1 NEXMIF SALL2 RUFY3 GPRASP1 EYA2 FXYD6 ZNF853 EFS ZNF711 CACNA1C SYNE2 IGFBP5 TAFA5 SEMA5B KLF12 DCHS1
ZNF827 BEND5 C14orf132 LARGE1 APCDD1 TCF4 ARMCX2 NELL2 MAP9 SETBP1 SFRP2 SPON1 RAI2 ARHGEF9 SDK2 LRIG1 NEO1 RALGPS1 NAP1L3 C1orf21 TRO NRXN2 AEBP1 CNTFR NTRK2
PLEKHG1 PDZRN3 ARID1B VANGL2 MAGED4B PBX1 ZNF423 TRIL GRIK3 RORA PCDH19 GALNT8 ST8SIA2 PTPRD ASXL3 CDHR1 MAF PDZD4 SEMA6A FGFR2 ADCYAP1R1 EPHA4 NAP1L2 RERE MAP6
SHISA6 SESN3 RIMBP2 AMOT ZNF135 NLGN4X TUB NEFM RIC3 PNMA8B DTX3 CHL1 GPM6B OLFM1 NUDT10 NFASC ARMCX4 DAB1 NSG1 KIF5C MCF2L MAPK10 UBE2QL1 CD200 ANK3
TOX3
